# cyclin-dependent protein serine/threonine kinase activator activity

Organism: Aspergillus nidulans FGSC A4
Source: Gene Ontology annotations
Aspect: molecular function
Evidence codes: IBA biological aspect of ancestor

Binds to and increases the activity of a cyclin-dependent protein serine/threonine kinase.

Genes annotated directly (3):
- ANIA_04981 (protein pchA): enables, IBA
- ANIA_09424 (cyclin-dependent protein kinase regulatory subunit CKS1): enables, IBA
- ANIA_10640 (putative cyclin): enables, IBA

Identifier: GO:0061575
Parent terms: is a cyclin-dependent protein serine/threonine kinase regulator activity; is a protein serine/threonine kinase activator activity
